Signature: Colon_Kim04_39genes
Species: Homo sapiens
Database: GeneSigDB
Description: Table 1. List of upregulated genes in MSI-H carcinomas a MSI-H/MSS  average ratio of intensity of eight MSI-H carcinomas/average ratio of intensity of nine MSS carcinomas. b MSI-H/N  average ratio of intensity of eight MSI-H carcinomas/average ratio of intensity of 15 normal mucosae. c MSS/N  average ratio of intensity of nine MSS carcinomas/average ratio of intensity of 15 normal mucosae. d  P-value  between eight MSI-H carcinomas and nine MSS carcinomas from Mann–Whitney rank-um test
Tissue: Colon
Study organism: Human
Platform: Custom cDNA Array
Source paper: PMID 15208663, Table11

Genes (31):
- AGR2 (anterior gradient 2, protein disulphide isomerase family member)
- APOE (apolipoprotein E)
- B4GALT1 (beta-1,4-galactosyltransferase 1)
- C1QB (complement C1q B chain)
- CCL4 (C-C motif chemokine ligand 4)
- CD14 (CD14 molecule)
- DNAJC1 (DnaJ heat shock protein family (Hsp40) member C1)
- DUSP14 (dual specificity phosphatase 14)
- EIF5A (eukaryotic translation initiation factor 5A)
- FCER1G (Fc epsilon receptor Ig)
- GALNT5 (polypeptide N-acetylgalactosaminyltransferase 5)
- GNLY (granulysin)
- IFI30 (IFI30 lysosomal thiol reductase)
- IFNW1 (interferon omega 1)
- MMP12 (matrix metallopeptidase 12)
- MT2A (metallothionein 2A)
- MTA2 (metastasis associated 1 family member 2)
- MUC1 (mucin 1, cell surface associated)
- MUC5AC (mucin 5AC, oligomeric mucus/gel-forming)
- NUCB2 (nucleobindin 2)
- NUMA1 (nuclear mitotic apparatus protein 1)
- NUTF2 (nuclear transport factor 2)
- PBK (PDZ binding kinase)
- PLA2G2A (phospholipase A2 group IIA)
- RHOD (ras homolog family member D)
- RPL22L1 (ribosomal protein L22 like 1)
- SECTM1 (secreted and transmembrane 1)
- SLA (Src like adaptor)
- SLC15A3 (solute carrier family 15 member 3)
- TNFSF13B (TNF superfamily member 13b)
- TRIM15 (tripartite motif containing 15)
